Transcription factor: AT4G28140
Species: Arabidopsis thaliana
Database: AGRIS AtRegNet

Confirmed direct targets, PMID 25533953 (3):
CCoAOMT1, REV, BLH3
